miRNA inhibitor activity via base-pairing
Homo sapiens, Gene Ontology annotations

Stops, prevents or reduces the activity of miRNA-mediated gene silencing activity by base-pairing with a target miRNA. An example of this activity is mediated by long non-coding RNAs (lncRNAs).

Identifier: GO:0140869
Synonyms: miRNA binding involved in posttranscriptional gene silencing
Parent terms: is a miRNA binding; is a molecular function inhibitor activity
Aspect: molecular function
Evidence codes: IDA direct assay; IMP mutant phenotype; TAS traceable author statement

Genes annotated directly (18):
- DNM3OS (DNM3 opposite strand/antisense RNA): enables, IDA (has input RNAcentral:URS00000CF1D2_9606; occurs in prostate stromal cell; part of cellular response to transforming growth factor beta stimulus; part of lncRNA-mediated post-transcriptional gene silencing) PMID:31694982; IDA (has input RNAcentral:URS000024463E_9606; occurs in prostate stromal cell; part of cellular response to transforming growth factor beta stimulus; part of lncRNA-mediated post-transcriptional gene silencing) PMID:31694982; IDA (has input RNAcentral:URS00002F4D78_9606; occurs in prostate stromal cell; part of cellular response to transforming growth factor beta stimulus; part of lncRNA-mediated post-transcriptional gene silencing) PMID:31694982
- GAS5 (growth arrest specific 5): enables, IDA (has input RNAcentral:URS00000DF6D0_9606; part of lncRNA-mediated post-transcriptional gene silencing; occurs in macrophage) PMID:31545249
- Homo sapiens (human) novel transcript, antisense to SUPT6H: enables, IDA (has input RNAcentral:URS00000B7E30_9606; part of lncRNA-mediated post-transcriptional gene silencing) PMID:31525642
- HOTAIR (HOX transcript antisense RNA): enables, IDA (has input RNAcentral:URS000041E210_9606; part of lncRNA-mediated post-transcriptional gene silencing) PMID:30720199; IMP (has input RNAcentral:URS00001C770D_9606; part of lncRNA-mediated post-transcriptional gene silencing) PMID:33102210
- HOTTIP (HOXA distal transcript antisense RNA): enables, IDA (has input RNAcentral:URS000075EBEF_9606; part of positive regulation of miRNA catabolic process; occurs in macrophage; part of lncRNA-mediated post-transcriptional gene silencing) PMID:31002141
- KCNQ1OT1 (KCNQ1 opposite strand/antisense transcript 1): enables, IDA (has input RNAcentral:URS000075DD0E_9606) PMID:30241939; IMP (occurs in mesenchymal stem cell of the bone marrow; has input RNAcentral:URS00002C11C3_9606; part of lncRNA-mediated post-transcriptional gene silencing; causally upstream of positive regulation of BMP signaling pathway) PMID:30703347; IDA (has input RNAcentral:URS00003CF1AD_9606; occurs in mesenchymal stem cell of the bone marrow; part of positive regulation of osteoblast differentiation; part of lncRNA-mediated post-transcriptional gene silencing) PMID:32271402
- LINC-ROR (long independently transcribed non-coding RNA, regulator of reprogramming): enables, IDA (has input RNAcentral:URS0000527F89_9606; part of negative regulation of miRNA-mediated gene silencing; part of stem cell population maintenance) PMID:23541921
- LINC00115 (long independently transcribed non-coding RNA 115): enables, IDA (has input RNAcentral:URS0000759A61_9606; part of lncRNA-mediated post-transcriptional gene silencing; part of negative regulation of miRNA-mediated gene silencing) PMID:34643030; IDA (has input RNAcentral:URS00001AFC71_9606; part of lncRNA-mediated post-transcriptional gene silencing; part of negative regulation of miRNA-mediated gene silencing; part of positive regulation of canonical Wnt signaling pathway) PMID:34697900
- MALAT1 (metastasis associated lung adenocarcinoma transcript 1): enables, IDA (has input RNAcentral:URS00002620A7_9606; part of lncRNA-mediated post-transcriptional gene silencing) PMID:31168355
- MIAT (myocardial infarction associated transcript): enables, IDA (has input RNAcentral:URS0000355E82_9606; occurs in macrophage; part of lncRNA-mediated post-transcriptional gene silencing) PMID:34454184
- NEAT1 (nuclear paraspeckle assembly transcript 1): enables, IDA (has input RNAcentral:URS0000394A9E_9606; part of lncRNA-mediated post-transcriptional gene silencing) PMID:28379604
- OIP5-AS1 (OIP5 antisense RNA 1): enables, TAS PMID:31048766; IMP (has input RNAcentral:URS0000161522_9606; part of target-directed miRNA degradation) PMID:33184237
- PACERR (PTGS2 antisense NFKB1 complex-mediated expression regulator RNA): enables, IMP (part of mRNA stabilization; part of negative regulation of miRNA-mediated gene silencing; occurs in cytosol) PMID:35526050
- PRAL (p53 regulation associated lncRNA): enables, IMP (has input RNAcentral:URS000075D16F_9606; part of lncRNA-mediated post-transcriptional gene silencing; causally upstream of positive regulation of BMP signaling pathway) PMID:29944867
- PVT1 (Pvt1 oncogene): enables, IDA (has input RNAcentral:URS00006A0932_9606; part of lncRNA-mediated post-transcriptional gene silencing) PMID:28258379
- SMAD5-AS1 (SMAD5 antisense RNA 1): enables, IDA (has input RNAcentral:URS00005B3525_9606; occurs in nasopharynx; part of lncRNA-mediated post-transcriptional gene silencing; part of positive regulation of BMP signaling pathway) PMID:31921616
- TUSC8 (tumor suppressor candidate 8): enables, IDA (has input RNAcentral:URS000075CB24_9606) PMID:32039833
- XIST (X inactive specific transcript): enables, IDA (has input RNAcentral:URS00004176D4_9606; occurs in stomach) PMID:29053187
